ventral aorta
Danio rerio, Alliance of Genome Resources curated wild-type expression

Outflow artery from the heart to the aortic arches.

Identifier: ZFA:0000604
Parent terms: is a artery
Aspect: zebrafish anatomy

Genes expressed here (10):
- fmnl2a (formin like 2a): (Pharyngula:Prim-5, RNA in situ) PMID:23072729
- acta2 (actin alpha 2, smooth muscle): (Larval:Day 4, RNA in situ) PMID:19539756
- smad1 (SMAD family member 1): (Larval:Day 4, RNA in situ) PMID:31091229; (Hatching:Long-pec, RNA in situ) PMID:31091229
- fmnl3 (formin like 3): (Pharyngula:Prim-5, RNA in situ) PMID:23072729
- elnb (elastin b): (Adult, immunohistochemistry) PMID:17112714
- cdh5 (cadherin 5): (Hatching:Long-pec, RNA in situ) PMID:16719917
- elna (elastin a): (Adult, immunohistochemistry) PMID:17112714
- myb (MYB proto-oncogene, transcription factor): (Pharyngula:Prim-25, RNA in situ) PMID:31110287; (Pharyngula:Prim-25, RT-PCR) PMID:31110287
- tagln (transgelin): (Larval:Day 4, RNA in situ) PMID:19539756
- erg (ETS transcription factor ERG): (Segmentation:26+ somites, RNA in situ) PMID:19027849; (Pharyngula:Prim-5, RNA in situ) PMID:19027849
